Organism: Homo sapiens
Source: Probes & Drugs

Targets (8):
- CCNE1 (cyclin E1): cellular pActivity 6.0
- CDK2 (cyclin dependent kinase 2): cellular pActivity 6.0
- CDK5 (cyclin dependent kinase 5): biochemical pActivity 6.52
- CDK5R1 (cyclin dependent kinase 5 regulatory subunit 1): biochemical pActivity 6.52
- KCNH2 (potassium voltage-gated channel subfamily H member 2): biochemical pActivity 4.96
- MAPK1 (mitogen-activated protein kinase 1): inhibitor; biochemical pActivity 9.18
- MAPK3 (mitogen-activated protein kinase 3): cellular pActivity 8.5
- NUAK1 (NUAK family kinase 1): biochemical pActivity 6.4

Compound: Tizaterkib
